Organism: Drosophila melanogaster
Source: FlyEnrichr library GO Biological Process 2018
Set type: genes annotated to a Gene Ontology biological process

Genes (14):
Jra, Hsc70-4, rl, Snmp1, tai, p38c, Lst, Ir64a, bsk, p38a, SIFaR, Ir8a, p38b, AkhR

Gene set: cellular response to organic substance (GO:0071310)
